Organism: Sus scrofa
Source: Gene Ontology annotations
Aspect: biological process
Evidence codes: IEA electronic annotation

Genes annotated directly: involved in, IEA (6):
- EPHB2 (EPH receptor B2)
- F2R
- F2RL1 (F2R like trypsin receptor 1)
- FOXA2 (forkhead box A2)
- HRG (histidine rich glycoprotein)
- SERPINC1 (serpin family C member 1)

Further genes annotated to more specific terms (33):
F3 CPB2 F12 SH2B3 SERPINE2 SERPINE1 PDGFB THBD PLG KNG1 TMX1 CD9 NFE2L2 APOH PROC EMILIN2 ADTRP APOE PLAU F2 THBS1 KLKB1 SERPINF2 FGG F11
PDGFRA HPSE ADAMTS18 C1QTNF1 ALOX12 VTN ENPP4 FGA

GO term: regulation of blood coagulation
Any process that modulates the frequency, rate or extent of blood coagulation.
Identifier: GO:0030193
Parent terms: is a regulation of response to external stimulus; is a regulation of coagulation; is a regulation of wound healing; is a regulation of hemostasis
Regulates: regulates blood coagulation
Child terms with annotated genes: positive regulation of blood coagulation (13); negative regulation of blood coagulation (26); regulation of fibrinolysis (8)
